Cell type: Dendritic cell, Kidney
Species: Homo sapiens
Database: CellMarker 2.0
Cell Ontology: CL:0000451
Papers: The immune cell landscape in kidneys of patients with lupus nephritis. Nature immunology 2019 (PMID 31209404) | Oxidative stress and inflammasome activation in human rhabdomyolysis-induced acute kidney injury. Free radical biology & medicine 2020 (PMID 32942024) | A Partial Picture of the Single-Cell Transcriptomics of Human IgA Nephropathy. Frontiers in immunology 2021 (PMID 33936064) | Multiplexed droplet single-cell sequencing (Mux-Seq) of normal and transplant kidney. American journal of transplantation : official journal of the American Society of 2021 (PMID 34687145)
Tissue: Kidney
Condition: normal

Marker genes (7):
- CD1C (CD1c molecule): review (PMID 32942024)
- CD1E (CD1e molecule): experiment (PMID 33936064)
- CLEC10A (C-type lectin domain containing 10A): experiment (PMID 33936064)
- FCER1A (Fc epsilon receptor Ia): experiment (PMID 33936064, 34687145)
- FLT3 (fms related receptor tyrosine kinase 3): experiment (PMID 31209404)
- HLA-DPB1 (major histocompatibility complex, class II, DP beta 1): experiment (PMID 34687145)
- HLA-DRB1 (major histocompatibility complex, class II, DR beta 1): experiment (PMID 34687145)
